L-alanine import across plasma membrane (GO:1904273)
Mus musculus, miEAA, GO Annotations indirect mature

microRNAs (12):
- mmu-miR-1195
- mmu-miR-1199-5p
- mmu-miR-136-5p
- mmu-miR-15a-5p
- mmu-miR-17-5p
- mmu-miR-297a-5p
- mmu-miR-298-5p
- mmu-miR-3089-5p
- mmu-miR-363-5p
- mmu-miR-706
- mmu-miR-709
- mmu-miR-876-5p
